ZSCAN20 (zinc finger and SCAN domain containing 20)
Homo sapiens, ChEA3 tissue library, hematopoietic

Content: genes co-expressed with the factor in samples of this tissue

Co-expressed genes (300):
NUP62CL, RPL7P28, ZNF181, C1QTNF9B, CCT6P4, RP11-114F3.2, LY6G6C, IMMP1LP1, FER, PEX11B, AC005336.5, PYY2, AP3S2, DNAJC28, EIF4A2P3, RP11-697H10.1, RP5-1158E12.2, ARIH2P1, BRD7P4, ZNF263, AF224669.3, ATP7B, RPL19P13, SLC25A34, TRMT44,
SLC9D1, RPL7L1P1, RPAIN, KLHDC1, PTER, AC073657.1, PCDHGA9, ZNF674, SUGT1P3, OXR1, KIF3C, RP1-101G11.2, ORC4, LEP, DNA2, OR7E29P, DHX9P1, TAF1L, TFAP4, RCAN3, ZNF350, RP11-710E1.1, RP11-4K3__A.3, TIPIN, SFPQP1,
PTEN, ACOXL, NOL12, PSG5, CFAP46, DMC1, SLC25A45, IGHVII-28-2, NPM1P21, PRR11, CA13, BOLA1, RP11-1099M24.8, RP11-288D15.1, LCLAT1, CAGE1, TCF23, AC016712.1, CTD-2545M3.6, DAOA, ZNF812P, GTF2H2C_2, KATNBL1P6, TTC22, SLC30A6,
RP4-800G7.2, MAIP1, CD320, AMD1P4, CIART, MYH7B, FAM120C, PRPF39, SPATA31A7, MLH1, ZNF420, AC024592.12, RP11-290L7.5, KARS1P3, TYRO3, MOGAT3, SH2D3A, PARP3, SPAG17, ZNF286B, SLC7A14, AC073065.3, RLN2, SS18, CTD-2550O8.5,
IZUMO1, TBC1D3P4, GALNT9, CYP17A1, DACT3, HDHD3, IGKV2D-38, ICA1L, RPL21P75, RP11-274B21.4, MPPED2, CHMP4C, PGBD5, RP11-274B21.3, RPL17P1, RP11-576N17.6, ERHP1, LURAP1, GABPB1, ZNF224, LRR1, ZNF843, TRBV15, RP11-408E5.8, EPHA4,
AP002414.1, RPP14, BCAP29, ENAM, FLJ42102, NR5A2, PSMG4, RPL21P120, SSTR2, GALR1, CLPTM1LP1, ZNF439, CASP3, CHRNA5, CHST6, MKNK2P1, ZNF624, MINDY4, ANKS1B, SLC71A2, SP1, ADTRP, RAB9AP1, RAB9AP3, RP4-778K6.1,
LEAP2, MAS1, DLEU1, NANOGP3, C3orf18, DENND2A, SNRPD2P1, BCKDHA, AC103564.6, NDE1P2, AP000563.2, ZNF32, GLB1L3, RP11-473P24.2, TMEM130, SPANXN1, ZNF716, ZNF382, GBP6, PRELP, DSG3, SNAPC3, GRK7, ST8SIA1, HOGA1,
SPANXB1, AC138517.4, RP11-47I22.4, HSD3BP2, PLXNA3, IFT46, LYRM7, SPANXD, FBXO27, PAEP, ACY1, ITGA1, MYOM1, SPANXA1, SPANXA2, RP11-446E9.1, TMEM52B, UBE2V1P5, VENTXP4, TRIM7, RGS9, GGT6, MTND4LP5, RP11-490K7.1, ARIH2OS,
RP11-113D6.10, CNPY4, EYA3, WHAMM, ANKRD39, RP11-536C10.13, NECTIN4, OR8S1, RAB42, OTUD7B, MAPT, ZFAND6, STMND1, NPM1P6, IFT52, CIBAR1P2, CCDC160, RP11-629B11.4, FSD1, CASP2, AC006011.4, TPI1P3, AC110926.4, USE1, RPL7L1,
NME6, SLC29A4, MS4A10, TSEN2, CDK10, HMGB1P8, BLOC1S5, CCBE1, RP11-339B9.1, CCDC142, AC063976.7, CTSLP8, BEND3P1, ASAH2B, HSD17B13, LRRC74BNL, CELA2A, RPL21P122, UGT8, ZNF526, AL023875.1, ALDH1L1, MUC1, RP13-580B18.1, LGALS14,
FZD4, AARD, ARHGEF4, TTC7B, TRPM4, PLCD3, AREL1, HNRNPA1P21, GP2, CA5A, STAC2, KLHL35, POLR3C, CYP2B7P, OLAH, GTF2IRD1, TSLIG3C, TSPAN10, MRPS23, SRSF6, LCK, RP11-330L19.2, ZNF677, PCK1, MCRIP2,
RGMA, GPLD1, RPL23AP53, ATPSCKMT, SYNPO2L, STX2, ASB4, NSG1, AC004967.7, RPL21P119, WDR31, PMS2P10, ANKRD36B, AKR1B1P8, CFAP221, ACTL11P, TACC2, ANKRD36BP2, MBD5, RPL7P21, E2F3P2, PTH2R, TLCD2, ABCA17P, DGCR5
